GO term: maintenance of centrosome location
Species: Canis lupus familiaris
Database: Gene Ontology annotations
Description: Any process in which a centrosome is maintained in a specific location within a cell and prevented from moving elsewhere.
Identifier: GO:0051661
Parent terms: is a centrosome localization; is a maintenance of organelle location
Aspect: biological process
Evidence codes: IBA biological aspect of ancestor; IEA electronic annotation

Genes annotated directly (4):
- LOC119868017 (putative methyltransferase C9orf114): involved in, IBA; IEA
- AKAP9 (A-kinase anchoring protein 9): involved in, IEA
- SPOUT1 (SPOUT domain containing methyltransferase 1): involved in, IBA; IEA
- TBCCD1 (TBCC domain containing 1): involved in, IBA; IEA
